# cellular detoxification of hydrogen peroxide

Organism: Rattus norvegicus
Source: Gene Ontology annotations
Aspect: biological process
Evidence codes: IEA electronic annotation; ISO sequence orthology

Any process that reduces or removes the toxicity of hydrogen peroxide in a cell. These include transport of hydrogen peroxide away from sensitive areas and to compartments or complexes whose purpose is sequestration.

Genes annotated directly (2):
- Cat (catalase): involved in, IEA; ISO
- Txn1 (thioredoxin 1): involved in, ISO

Identifier: GO:0061692
Parent terms: is a detoxification of hydrogen peroxide; is a cellular oxidant detoxification; part of cellular response to hydrogen peroxide
